Gene list: positive regulation of cellular protein metabolic process (GO:0032270)
Species: Caenorhabditis elegans
Database: WormEnrichr library GO Biological Process 2018
Set type: genes annotated to a Gene Ontology biological process

Genes (9):
smg-4, sft-4, ife-2, pha-4, unc-62, let-363, fib-1, ruvb-1, aex-6
